# autosomal recessive intellectual developmental disorder 13

Organism: Saccharomyces cerevisiae S288C
Source: Alliance of Genome Resources disease annotations
Evidence codes: IEA electronic annotation

An autosomal recessive intellectual developmental disorder that has material basis in homozygous mutation in the TRAPPC9 gene on chromosome 8q24.

Associated genes (1):
- TRS120 (TRAPPII-specific subunit TRS120): implicated via orthology, IEA based on TRAPPC9 (Hsa)

Identifier: DOID:0081098
Synonyms: intellectual disability, autosomal recessive 13; INTELLECTUAL DISABILITY-OBESITY-BRAIN MALFORMATIONS-FACIAL DYSMORPHISM SYNDROME; mental retardation, autosomal recessive 13; MRT13; TRAPPC9-RELATED CONDITION; TRAPPC9-RELATED DISORDERS
Parent terms: is a autosomal recessive intellectual developmental disorder
